Kinase: MATK.CTK (megakaryocyte-associated tyrosine kinase)
Species: Homo sapiens
Database: PTMsigDB
Category: kinase substrate sites from in vitro kinase-to-phosphosite screens

Substrates and sites (73):
- AHCYL1 (adenosylhomocysteinase like 1): Y28
- ALPI (alkaline phosphatase, intestinal): S111
- ARHGAP12 (Rho GTPase activating protein 12): Y243
- ARHGEF10 (Rho guanine nucleotide exchange factor 10): Y1244
- CAPNS1 (calpain small subunit 1): S88
- CCDC86 (coiled-coil domain containing 86): S91; Y109
- CDK11B (cyclin dependent kinase 11B): Y449
- CHERP (calcium homeostasis endoplasmic reticulum protein): Y903
- CPNE3 (copine 3): S240
- CSNK2A2 (casein kinase 2 alpha 2): Y13
- CTH (cystathionine gamma-lyase): Y60
- CTTN (cortactin): S447; Y141
- DSG2 (desmoglein 2): Y968
- EEF1A2 (eukaryotic translation elongation factor 1 alpha 2): Y29
- EEF2 (eukaryotic translation elongation factor 2): Y671
- EIF5B (eukaryotic translation initiation factor 5B): S107
- ENO1 (enolase 1): Y189
- FADD (Fas associated via death domain): S194
- FOXK1 (forkhead box K1): S445
- G6PD (glucose-6-phosphate dehydrogenase): Y112
- GPI (glucose-6-phosphate isomerase): S107
- GSK3A (glycogen synthase kinase 3 alpha): Y279
- HMGB1 (high mobility group box 1): Y16
- HNRNPDL (heterogeneous nuclear ribonucleoprotein D like): S8
- HNRNPU (heterogeneous nuclear ribonucleoprotein U): S252
- HNRNPUL2 (heterogeneous nuclear ribonucleoprotein U like 2): Y215
- HSP90AB1 (heat shock protein 90 alpha family class B member 1): Y484; Y485
- KANK2 (KN motif and ankyrin repeat domains 2): S356
- KIF21A (kinesin family member 21A): S1176
- LARP1 (La ribonucleoprotein 1, translational regulator): S550
- LPIN1 (lipin 1): S438
- LRRFIP1 (LRR binding FLII interacting protein 1): Y541
- LSR (lipolysis stimulated lipoprotein receptor): S337
- MACF1 (microtubule actin crosslinking factor 1): S2956
- MAP3K2 (mitogen-activated protein kinase kinase kinase 2): S164
- MATK (megakaryocyte-associated tyrosine kinase): S18; S26; S501
- MDH1 (malate dehydrogenase 1): Y121
- MET (MET proto-oncogene, receptor tyrosine kinase): S1390; Y1365
- MOB1B (MOB kinase activator 1B): Y26
- MRPL40 (mitochondrial ribosomal protein L40): Y199
- NUDC (nuclear distribution C, dynein complex regulator): S139
- OSTF1 (osteoclast stimulating factor 1): S213
- PAF1 (PAF1 component of Paf1/RNA polymerase II complex): Y136
- PDCD4 (programmed cell death 4): S94
- PEA15 (proliferation and apoptosis adaptor protein 15): S116
- PGAM1 (phosphoglycerate mutase 1): Y92
- PGM2L1 (phosphoglucomutase 2 like 1): S175
- PLA2G4A (phospholipase A2 group IVA): S724
- PRRC2B (proline rich coiled-coil 2B): Y1141
- PXN (paxillin): Y88
- Q9UN81: Y52
- RPL23A (ribosomal protein L23a): Y74
- RPS18 (ribosomal protein S18): S96
- SCYL1 (SCY1 like pseudokinase 1): Y624
- SEC16A (SEC16 homolog A, endoplasmic reticulum export factor): S1149
- SERBP1 (SERPINE1 mRNA binding protein 1): Y207
- SETD1A (SET domain containing 1A, histone lysine methyltransferase): S470
- SNIP1 (Smad nuclear interacting protein 1): S35
- SRPK1 (SRSF protein kinase 1): S35
- SRRM2 (serine/arginine repetitive matrix 2): S1648; S876; S2398
- SRSF2 (serine and arginine rich splicing factor 2): S2; S26
- STIP1 (stress induced phosphoprotein 1): S42
- TJP1 (tight junction protein 1): Y1115
- TOMM70 (translocase of outer mitochondrial membrane 70): S91
- TUFM (Tu translation elongation factor, mitochondrial): S116
- UBE2O (ubiquitin conjugating enzyme E2 O): S87; S89
- USO1 (USO1 vesicle transport factor): Y655
- VCL (vinculin): S820
- WASHC2A (WASH complex subunit 2A): S1032
- WASHC2C (WASH complex subunit 2C): S975
- WNK1 (WNK lysine deficient protein kinase 1): S1014
- YTHDC1 (YTH N6-methyladenosine RNA binding protein C1): S308
- ZRANB2 (zinc finger RANBP2-type containing 2): S307
